Organism: Homo sapiens
Source: miEAA, HMDD precursor

microRNAs (2):
hsa-mir-1275 hsa-mir-1246

microRNA set: Corneal Neovascularization
